Organism: Macaca mulatta
Source: Gene Ontology annotations
Aspect: molecular function
Evidence codes: IEA electronic annotation

Genes annotated directly (2):
- FADS2: enables, IEA
- SCD5: enables, IEA

Further genes annotated to more specific terms (2):
FADS1, SCD

GO term: acyl-CoA desaturase activity
Catalysis of the reaction: acyl-CoA + reduced acceptor + O2 = desaturated-acyl-CoA + acceptor + 2 H2O.
Identifier: GO:0016215
Parent terms: is a oxidoreductase activity, acting on paired donors, with oxidation of a pair of donors resulting in the reduction of molecular oxygen to two molecules of water
Child terms with annotated genes: stearoyl-CoA 9-desaturase activity (3); acyl-CoA 6-desaturase activity (1); palmitoyl-CoA 9-desaturase activity (1); acyl-CoA (8-3)-desaturase activity (1)
